Set: PMC4282444-mec0023-4256.pdf-8-IKZF3 IKZF3
Species: Homo sapiens
Database: Enrichr library Rummagene transcription factors
Study: PMC4282444
Set type: gene sets mined from supplementary tables of open-access papers
Resource: https://rummagene.com/

Genes (12):
DIAPH3, DNTT, KAT2B, LARGE1, MARCHF1, PHACTR3, POGK, PPARGC1A, SDHA, SF3B3, TFB2M, WDR26
